Gene group: Casein kinase 2 beta family (CSNK2B)
Species: Homo sapiens
Database: HGNC gene groups
Description: The Casein kinase 2 beta family encodes the single regulatory beta subunit of CK2. There is only one human CK2 regulatory subunit encoded by the CSNK2B gene. The regulatory functions of CSNK2B are limited to preserving the enzyme stability and driving the selection of substrates. References: PMID:33994545.
Identifier: HGNC group 3782
Parent terms: subgroup of Casein kinase 2 subunits (CSNK2)

Members (1):
- CSNK2B (casein kinase 2 beta)
